Organism: Homo sapiens
Source: miEAA, miRPathDB GO Cellular component mature

microRNAs (14):
hsa-let-7a-5p, hsa-miR-100-5p, hsa-miR-1250-5p, hsa-miR-1260b, hsa-miR-1296-5p, hsa-miR-16-5p, hsa-miR-22-3p, hsa-miR-331-3p, hsa-miR-4477a, hsa-miR-484, hsa-miR-615-3p, hsa-miR-652-3p, hsa-miR-92a-3p, hsa-miR-99a-5p

microRNA set: cytosolic small ribosomal subunit
